# retinitis pigmentosa 72

Organism: Mus musculus
Source: Alliance of Genome Resources disease annotations
Evidence codes: IEA electronic annotation

A retinitis pigmentosa that has material basis in mutation in the ZNF408 gene on chromosome 11p11.

Associated genes (1):
- Zfp408 (zinc finger protein 408): implicated via orthology, IEA based on ZNF408 (Hsa)

Identifier: DOID:0110395
Synonyms: RP72
Parent terms: is a autosomal recessive disease; is a retinitis pigmentosa
